Organism: Homo sapiens
Source: ChEA3 tissue library, liver
Content: genes co-expressed with the factor in samples of this tissue

Co-expressed genes (300):
TWIST1, COPS8, NUDT11, GPX8, LCA5, FKBP7, FKBP14, ZC2HC1A, P4HA2, HTR7, POGLUT2, TRAM1L1, PHB1P18, ZNF677, CFAP36, LRRC23, PRRX2, WDR41, RAB23, YIPF5, PDLIM4, PLAGL1, MKRN2, TMEM237, WDR47,
IKBIP, TIMP4, GAPDHP57, CH17-164J11.1, NPY, SPARC, LAYN, PYGO1, PMP22, SERPINE2, OSCP1, DNAJC18, ALX4, CERS5, IGFBP6, ENO2, DEGS1, MCRIP2P1, DNAH10, EFCAB7, DGKI, YWHAQ, RARS1, AC063976.7, FUT9,
BP-21201H5.1, ATP1B3, JKAMP, TMEM39A, KIRREL1, NPHP1, MAML2, RP11-536C10.14, COPS4, CAPNS2, TMEM165, DPCD, ARHGEF19, MXRA7, DIRC1, RP11-562I5.2, CDH13, TMEM216, HDAC2, ARSK, ZNF501, DPF2, GLMN, DCHS2, C11orf58,
RP11-537H15.4, ARF4, SEC13, UBC, RAB1A, DUSP11, MFAP1, RP11-365H23.1, POLR3D, SIX1, GPM6B, HRH1, GPR173, LIPI, RBFOX2, RP11-168A11.4, FAP, TRPC1, AC027612.6, SDCBP, NRCAM, TUSC3, TIMP1, STON1, HSF2,
CLMP, S1PR3, IQCB1, MORN4, RNF24, POPDC1, CCDC43, SH3GLB1, C14orf119, PAM, DCN, PRR16, AC108925.1, SPRR2D, TMED3, HILPDA, CHN1, TMSB15B, SIX4, GNPDA2, FAM90A11, SLC39A13, RAB34, ZNF354C, CCN4,
PHF21A, RPL18A, CIB4, CNTNAP3P5, IQCK, LOX, GFPT2, PDZRN3, PFN2, PROK1, PRKRA, MXRA8, ZNF285BP, HMGN1P13, IL33R, CUBNP2, CNOT8, VLDLR, CYTH3, PTPDC1, TMEM190, AZI2, IBSP, CDK7, B3GNT9,
LUM, POFUT4, GNA12, PANX1, BBS7, CRYZL1, SPOCK3, TGFBI, MFAP2, GLIS1, NCBP2, GJC1, CFAP144, CFAP300, GNL2, RP11-155G14.5, KLKP1, APH1B, MLLT11, CYP1B1, ARMCX2, WDR54, CTF1, CHSY1, RP11-365F18.6,
TMSB4XP8, RP11-457M11.6, ZNF496, NAV1, ITGB1BP1, LAMB4, RPGRIP1L, KIF3A, SRPX2, MMP2, LRP12, RP11-54D18.2, ZFP82, MSX2, TSPAN5, DUSP12, RARS2, PRKD3, HTRA3, CFAP96, ZNF286A, SH3PXD2B, IPO7P1, ING2, TVP23B,
WDR45B, COG6, ATP6V1G1, OR4A49P, ARL6IP6, VSIG8, PIERCE1, AP3S1, WFDC10B, EFEMP2, METTL9, ETV5, GPC4, GAP43, KLF17, TARS3, ACP3, RAB22A, KBTBD6, DDX50, PRRC1, RP11-204M4.1, JHY, POLR2M, NUFIP1,
MEIS3, DYNC2LI1, OSTC, AKR1B1P1, PIGF, DZIP1, PAPPA, UBE2E3, SAMTOR, DSE, COX7A2P2, LRRC49, BRF2, KDELR3, DMP1, PTCHD4, DPF1, COL6A3, CH17-260O16.1, CILP2, OR5P4P, KRTAP4-12, CALU, MRPS15P1, LDAF1,
LIMS4, RPL15, SMIM3, CETN3, TMEM184B, NNAT, NT5DC2, RECK, CAMLG, PFDN1, C4orf46, STK38L, TLK2P1, CWC27, ST6GALNAC5, CSNK1E, PCDH18, EMP3, DLK1, MPZL1, RP11-326E7.1, ZNF454, HSPA13, ZNF260, ODAM,
RP11-215A19.2, RP6-218J18.2, XYLT1, CPT1C, EVA1B, ZNF287, GNAI1, RPS3AP2, CFAP45, CAMSAP2, HNRNPLL, ASAP2, GOLT1B, JCAD, LRP11, MSANTD3, COL8A1, NLGN4Y, RPS3AP42, ZNF14, COL16A1, NDUFAF4P2, AC073387.2, TXLNB, UBE3D

Transcription factor: ZFP37 (ZFP37 zinc finger protein)
